Organism: Candida parapsilosis CDC317
Source: Gene Ontology annotations
Aspect: molecular function
Evidence codes: IEA electronic annotation

Genes annotated directly (1):
- CPAR2_407650: enables, IEA

GO term: tRNA (guanosine(9)-N1)-methyltransferase activity
Catalysis of the reaction: guanosine9 in tRNA + S-adenosyl-L-methionine = H+ + N1-methylguanosine9 in tRNA + S-adenosyl-L-homocysteine.
Identifier: GO:0052905
Synonyms: tRNA (guanine(9)-N(1))-methyltransferase activity; tRNA (guanosine(9)-N(1))-methyltransferase activity; tRNA (guanosine(9)-N1-)-methyltransferase activity
Parent terms: is a tRNA (guanine) methyltransferase activity
